Disease: left ventricular noncompaction
Species: Rattus norvegicus
Database: Alliance of Genome Resources disease annotations
Description: An intrinsic cardiomyopathy characterized by distinctive (spongy) morphological appearance of the LV myocardium.
Identifier: DOID:0060480
Synonyms: left ventricular hypertrabeculation; LVNC; ncCM; non-compaction cardiomyopathy
Parent terms: is a intrinsic cardiomyopathy; is a Isolated Noncompaction of the Ventricular Myocardium
Child terms with annotated genes: dilated cardiomyopathy 1S (7); Dilated Cardiomyopathy with Left Ventricular Noncompaction (2)
Evidence codes: IEA electronic annotation

Associated genes (7):
- Chd4 (chromodomain helicase DNA binding protein 4): implicated via orthology, IEA based on Chd4 (Mmu)
- Dtna (dystrobrevin, alpha): implicated via orthology, IEA based on DTNA (Hsa)
- Mib1 (MIB E3 ubiquitin protein ligase 1): implicated via orthology, IEA based on MIB1 (Hsa)
- mt-Atp6 (ATP synthase 6, mitochondrial): implicated via orthology, IEA based on ATP6 (Sce)
- Prdm16 (PR/SET domain 16): implicated via orthology, IEA based on Prdm16 (Mmu)
- Slc39a8 (solute carrier family 39 member 8): implicated via orthology, IEA based on Slc39a8 (Mmu)
- Ywhae (tyrosine 3-monooxygenase/tryptophan 5-monooxygenase activation protein, epsilon): implicated via orthology, IEA based on Ywhae (Mmu)

Further genes annotated to more specific terms (8):
- Mybpc3 (myosin binding protein C3)
- Myh13 (myosin heavy chain 13)
- Myh15 (myosin, heavy chain 15)
- Myh3 (myosin heavy chain 3)
- Myh4 (myosin heavy chain 4)
- Myh6 (myosin heavy chain 6)
- Myh7 (myosin heavy chain 7)
- Myh7b (myosin heavy chain 7B)
